Relations of Homo sapiens GSPT2 in MSigDB transcription factor motif sets, through Pathway Commons

GSPT2 has its expression controlled by GABPA; GABPB2; LMO2; RREB1.